Compound: PRALUZATAMAB RAVTANSINE
Species: Homo sapiens
Database: DGIdb

Targets (16):
- ALCAM (activated leukocyte cell adhesion molecule): binder; ChEMBL
- TUBA1A (tubulin alpha 1a): inhibitor; ChEMBL
- TUBA1B (tubulin alpha 1b): inhibitor; ChEMBL
- TUBA1C (tubulin alpha 1c): inhibitor; ChEMBL
- TUBA3C (tubulin alpha 3c): inhibitor; ChEMBL
- TUBA3E (tubulin alpha 3e): inhibitor; ChEMBL
- TUBA4A (tubulin alpha 4a): inhibitor; ChEMBL
- TUBB (tubulin beta class I): inhibitor; ChEMBL
- TUBB1 (tubulin beta 1 class VI): inhibitor; ChEMBL
- TUBB2A (tubulin beta 2A class IIa): inhibitor; ChEMBL
- TUBB2B (tubulin beta 2B class IIb): inhibitor; ChEMBL
- TUBB3 (tubulin beta 3 class III): inhibitor; ChEMBL
- TUBB4A (tubulin beta 4A class IVa): inhibitor; ChEMBL
- TUBB4B (tubulin beta 4B class IVb): inhibitor; ChEMBL
- TUBB6 (tubulin beta 6 class V): inhibitor; ChEMBL
- TUBB8 (tubulin beta 8 class VIII): inhibitor; ChEMBL
